Organism: Candidozyma auris
Source: Gene Ontology annotations
Aspect: molecular function
Evidence codes: IEA electronic annotation

Genes annotated directly: enables, IEA (4):
CJI97_001400, CJI97_003137, CJI97_003483, CJI97_005595

GO term: alcohol O-acetyltransferase activity
Catalysis of the reaction: acetyl-CoA + an alcohol = CoA + an acetyl ester.
Identifier: GO:0004026
Parent terms: is a O-acetyltransferase activity; is a alcohol O-acyltransferase activity
